cAMP-dependent protein kinase activity
Candida tropicalis MYA-3404, Gene Ontology annotations

cAMP-dependent catalysis of the reaction: ATP + a protein = ADP + a phosphoprotein.

Identifier: GO:0004691
Synonyms: 3',5' cAMP-dependent protein kinase activity; 3',5'-cAMP-dependent protein kinase activity; adenosine 3',5'-cyclophosphate-dependent protein kinase activity; cAMP-dependent protein kinase, intrinsic catalyst activity; cyclic AMP-dependent protein kinase activity
Parent terms: is a cyclic nucleotide-dependent protein kinase activity
Aspect: molecular function
Evidence codes: IEA electronic annotation

Genes annotated directly (2):
- TPK2 (cAMP-dependent protein kinase catalytic subunit): enables, IEA
- TPK1 (cAMP-dependent protein kinase catalytic subunit TPK1): enables, IEA
